Organism: Rattus norvegicus
Source: Gene Ontology annotations
Aspect: biological process
Evidence codes: IEP expression pattern

Genes annotated directly (15):
- Aco2 (aconitase 2): involved in, IEP PMID:19616040
- Ccl2 (C-C motif chemokine ligand 2): involved in, IEP PMID:33411841
- Dbh (dopamine beta-hydroxylase): involved in, IEP PMID:19893991
- Fads1 (fatty acid desaturase 1): involved in, IEP PMID:8115350
- Gad1 (glutamate decarboxylase 1): involved in, IEP PMID:22356888
- Hras (HRas proto-oncogene, GTPase): involved in, IEP PMID:19616040
- Hsp90aa1 (heat shock protein 90 alpha family class A member 1): involved in, IEP PMID:38001817
- Il1b (interleukin 1 beta): involved in, IEP PMID:33411841
- Kras (KRAS proto-oncogene, GTPase): involved in, IEP PMID:19616040
- Lgals1 (galectin 1): involved in, IEP PMID:19616040
- Napepld (N-acyl phosphatidylethanolamine phospholipase D): involved in, IEP PMID:23659592
- Pnmt (phenylethanolamine-N-methyltransferase): involved in, IEP PMID:20203532
- Sod2 (superoxide dismutase 2): involved in, IEP PMID:20020182
- Th (tyrosine hydroxylase): involved in, IEP PMID:19893991
- Tnf (tumor necrosis factor): involved in, IEP PMID:33411841

GO term: response to isolation stress
Any process that results in a change in state or activity of a cell or an organism (in terms of movement, secretion, enzyme production, gene expression, etc.) as a result of a lack of contact with other members of the same species.
Identifier: GO:0035900
Synonyms: response to social isolation
Parent terms: is a multicellular organismal response to stress
